Organism: Canis lupus familiaris
Source: Gene Ontology annotations
Aspect: molecular function
Evidence codes: IBA biological aspect of ancestor; IEA electronic annotation

Genes annotated directly (3):
- A0A8I3P3N0: enables, IBA; IEA
- A0A8I3Q2X4: enables, IEA
- GLUD1: enables, IBA; IEA

GO term: L-glutamate dehydrogenase (NAD+) activity
Catalysis of the reaction: L-glutamate + NAD+ + H2O = 2-oxoglutarate + NH4+ + NADH + H+.
Identifier: GO:0004352
Parent terms: is a L-glutamate dehydrogenase [NAD(P)+] activity
